condensed nuclear chromosome
Caenorhabditis elegans, Gene Ontology annotations

A highly compacted molecule of DNA and associated proteins resulting in a cytologically distinct nuclear chromosome.

Identifier: GO:0000794
Parent terms: is a nuclear chromosome; is a condensed chromosome
Child terms with annotated genes: checkpoint clamp complex (2); synaptonemal structure (14)
Aspect: cellular component
Evidence codes: IBA biological aspect of ancestor; IDA direct assay; ISS sequence or structural similarity; TAS traceable author statement

Genes annotated directly (32):
- air-1 (Aurora kinase): located in, IDA PMID:21572421
- air-2 (Aurora/IPL1-related protein kinase 2): located in, IDA PMID:11050384
- atl-1 (Serine/threonine-protein kinase ATR;non-specific serine/threonine protein kinase): located in, TAS PMID:11016841
- brc-2 (DNA repair protein brc-2): located in, IDA PMID:15798199
- cdc-6 (Cell division control protein): located in, IDA PMID:17509881
- ceh-39 (Homeobox protein ceh-39): located in, IDA PMID:17720939
- cid-1 (4Fe-4S ferredoxin-type domain-containing protein): located in, IDA PMID:19804759
- csc-1 (Chromosome segregation and cytokinesis defective protein 1): located in, IDA (part of oocyte; existence starts and ends during diakinesis) PMID:12707312
- csr-1 (Piwi domain-containing protein): located in, IDA PMID:19804758
- dpy-26 (Condensin complex subunit dpy-26): located in, IDA PMID:8939869
- dpy-28 (Condensin complex subunit 1): located in, IDA PMID:18198337
- drh-3 (Helicase ATP-binding domain-containing protein): located in, IDA PMID:19804758
- ego-1 (RNA-directed RNA polymerase): located in, IDA PMID:19804758
- ekl-1 (Tudor domain-containing protein): located in, IDA PMID:19804758
- him-3 (HORMA domain-containing protein): located in, IDA PMID:10485848
- him-8 (C2H2-type domain-containing protein): is active in, IBA | located in, IDA PMID:16360035
- klp-19 (Kinesin-like protein klp-19): located in, IDA PMID:19525937
- lin-14 (Protein lin-14): located in, IDA PMID:16314527
- lin-54 (CRC domain-containing protein;Protein lin-54): located in, IDA PMID:17075059
- mei-2 (Meiotic spindle formation protein 2): located in, IDA PMID:10809666
- nol-6 (Nucleolar protein 6): located in, ISS PMID:19763173
- pal-1 (Homeobox protein pal-1): located in, IDA PMID:8861906
- rad-50 (DNA repair protein rad-50;Zinc-hook domain-containing protein): is active in, IBA
- rad-51 (DNA repair protein RAD51 homolog): is active in, IBA | located in, IDA PMID:12684824
- rec-8 (Meiotic recombination protein rec-8): located in, IDA PMID:11390355; IDA PMID:12684824
- sep-1 (Separin homolog sep-1): located in, IDA PMID:17913784; IDA PMID:20116245
- smc-5 (Structural maintenance of chromosomes protein 5): located in, IDA PMID:20661436
- smc-6 (Structural maintenance of chromosomes protein 6 homolog smc-6): located in, IDA PMID:20661436
- syp-4 (Synaptonemal complex protein 4): located in, IDA PMID:19798442
- zim-1 (C2H2-type domain-containing protein): is active in, IBA | located in, IDA PMID:17141157
- zim-2 (C2H2-type domain-containing protein): is active in, IBA | located in, IDA PMID:17141157
- zim-3 (C2H2-type domain-containing protein): is active in, IBA | located in, IDA PMID:17141157

Further genes annotated to more specific terms (13):
hpr-9, htp-1, htp-2, htp-3, mrt-2, R06C7.2, syp-2, syp-3, syp-5, zhp-1, zhp-2, zhp-3, zhp-4
